# guanosine-3',5'-bis(diphosphate) 3'-diphosphatase activity

Organism: Homo sapiens
Source: Gene Ontology annotations
Aspect: molecular function
Evidence codes: IBA biological aspect of ancestor; IEA electronic annotation

Catalysis of the reaction: guanosine 3',5'-bis(diphosphate) + H2O = diphosphate + GDP + H+.

Genes annotated directly (1):
- HDDC3 (HD domain containing 3): enables, IEA; IBA

Identifier: GO:0008893
Synonyms: guanosine-3',5'-bis(diphosphate) 3'-diphosphohydrolase activity; guanosine-3',5'-bis(diphosphate) 3'-pyrophosphohydrolase activity
Parent terms: is a diphosphoric monoester hydrolase activity
